Organism: Mus musculus
Source: miEAA, GO Annotations indirect mature

microRNAs (2):
- mmu-miR-329-3p
- mmu-miR-362-3p

microRNA set: cation binding (GO:0043169)
